Organism: Caenorhabditis elegans
Source: WormBase development annotations

Genes expressed at this stage: WBPaper00040986 (56):
- cep-1 (Transcription factor cep-1)
- ceh-6 (Homeobox protein ceh-6)
- saeg-2 (Suppressor of activated egl-4 protein 2)
- ges-1 (Gut esterase 1)
- nhr-49 (NR LBD domain-containing protein;Nuclear hormone receptor family member nhr-49)
- moe-3 (CCCH-type zinc finger protein moe-3)
- fkh-4 (Forkhead box protein fkh-4)
- dhhc-10 (Palmitoyltransferase)
- myrf-2 (Myelin regulatory factor homolog 2, N-terminal)
- alr-1 (Homeobox ARX homolog alr-1)
- dsl-1 (Delta-like protein dsl-1)
- cdc-5L (Cell division cycle 5-like protein)
- nfyb-1 (Nuclear transcription factor Y subunit nfyb-1)
- sup-37 (C2H2-type domain-containing protein)
- pal-1 (Homeobox protein pal-1)
- lin-39 (Homeobox protein lin-39)
- nhr-69 (Nuclear hormone receptor family member nhr-69)
- zip-8 (bZIP transcription factor 8)
- egl-27 (Egg-laying defective protein 27;GATA-type domain-containing protein)
- C50F7.5 (Basic proline-rich protein)
- mnm-2 (Zinc finger protein mnm-2)
- unc-130 (Forkhead box protein unc-130)
- nhr-171 (Nuclear receptor domain-containing protein)
- ama-1 (DNA-directed RNA polymerase II subunit RPB1)
- ceh-43 (Homeobox domain-containing protein;Homeobox protein ceh-43)
- cnd-1 (Neurogenic differentiation factor 1)
- rbm-26 (C3H1-type domain-containing protein;RRM domain-containing protein)
- gadr-1 (pseudo)
- ceh-41 (Homeobox domain-containing protein)
- attf-4 (AT hook-containing protein attf-4)
- elt-6 (Transcription factor elt-6)
- C25D7.10 (TPT domain-containing protein)
- rad-54.L2 (Helicase ARIP4;Helicase ATP-binding domain-containing protein)
- nhr-68 (NR LBD domain-containing protein;Nuclear hormone receptor family member nhr-68)
- nhr-25 (Nuclear hormone receptor family member nhr-25)
- tps-2 (Alpha,alpha-trehalose-phosphate synthase;Trehalose-6-phosphate phosphatase C-terminal domain-containing protein)
- ceh-21 (Homeobox protein ceh-21)
- madf-10 (MADF domain-containing protein)
- pha-4 (Defective pharyngeal development protein 4)
- egl-5 (Homeobox protein egl-5)
- mab-5 (Homeobox protein mab-5)
- pgp-3 (Multidrug resistance protein pgp-3)
- glp-1 (glp-1/Notch intracellular domain)
- F21D5.9 (C2H2-type domain-containing protein)
- eor-1 (C2H2-type domain-containing protein;Zinc finger protein)
- nhr-23 (Nuclear hormone receptor family member nhr-23)
- tbx-8 (T-box transcription factor tbx-8)
- elt-1 (GATA-type domain-containing protein;Transcription factor elt-1)
- ttx-3 (LIM/homeobox protein ttx-3)
- lsy-27 (Zinc finger protein lsy-27)
- ceh-16 (Homeobox protein engrailed-like ceh-16)
- R144.3 (C2H2-type domain-containing protein)
- die-1 (C2H2-type domain-containing protein)
- sdz-28 (BTB domain-containing protein)
- lin-26 (Transcription factor lin-26)
- swsn-7 (ARID domain-containing protein;SWI/SNF chromatin remodeling complex subunit swsn-7)

Life stage: 542 min post first-cleavage Ce
The time period encompassing the 542nd minute post first cleavage at 20 Centigrade with respect to Sulston's lineage tree.
Identifier: WBls:0000653
Parent terms: is a occurrent; is a C. elegans life stage occurring during 3-fold embryo; part of 3-fold embryo Ce
